Organism: Homo sapiens
Source: Enrichr library Rummagene signatures
Set type: gene sets mined from supplementary tables of open-access papers
Resource: https://rummagene.com/

Labelled up (986):
ABCE1, ABCF2, ABCF2-H2BK1, ABO, ABRACL, ABTB3, ACAT2, ACOT8, ACSL6, ACTB, ACTG1, ACTN1, ACTR3, ADAM8, ADAMTS2, ADAMTS4, ADAMTSL2, ADORA2A, AFAP1, AGL, AGPAT1, AGPS, AHCYL2, AK1, AK2,
AKR1B1, ALG3, ALPL, ALYREF, ANKRD22, ANKRD9, ANLN, ANO1, ANXA1, ANXA3, APLNR, APMAP, APRT, ARAF, AREG, ARF3, ARG1, ARG2, ARHGEF39, ARID3A, ARL8B, ARMC6, ARMH4, ARPC4, ARPC5L,
ARPP19, ARRB1, ASF1B, ASPM, ASS1, AURKA, AURKB, AVIL, B3GALNT2, B3GLCT, B3GNT2, B3GNT8, B4GALT5, BACE2, BAG3, BAIAP2L1, BAK1, BASP1, BCAM, BCL2A1, BCL2L11, BCL3, BDKRB2, BIN1, BIRC5,
BLOC1S2, BMP7, BNC1, BPNT2, BRINP1, BRMS1, BUB1, BUB1B, BZW1, C1GALT1, C1QTNF3, C1QTNF6, C2CD2L, CA2, CALCRL, CALM2, CALM3, CANT1, CAP1, CAPG, CAPN1, CARHSP1, CASP3, CASP4, CASP5,
CBFB, CBX2, CCDC141, CCDC167, CCDC85C, CCL11, CCL13, CCL18, CCL2, CCL20, CCL21, CCL3, CCL3L1, CCL3L3, CCL4, CCL4L1, CCL4L2, CCL5, CCL8, CCN4, CCNA2, CCNB1, CCNB2, CCNYL1, CCNYL2,
CCNYL3, CCR1, CCT5, CD14, CD1D, CD320, CD40, CD47, CD68, CD69, CDA, CDC20, CDC34, CDC42EP3, CDCA2, CDCA3, CDCA8, CDCP1, CDH11, CDH3, CDK1, CDK17, CDKN3, CDV3, CDYL2,
CELF1, CEMIP2, CENPA, CENPE, CENPK, CENPN, CENPO, CENPP, CENPW, CEP19, CEP55, CEP78, CFAP161, CFL1, CHEK2, CHI3L1, CHORDC1, CHSY1, CISD2, CITED4, CKAP2, CKAP2L, CKMT1A, CKMT1B, CKS2,
CLCA2, CLCF1, CMAS, CNKSR1, CNN2, CNN3, COL11A1, COL27A1, COL4A1, COL5A1, COL8A1, COMP, COMTD1, CORO1A, CORO2A, COTL1, COXFA4L2, CPEB2, CPXM2, CRABP1, CRELD2, CRYL1, CSE1L, CSF3, CSF3R,
CSNK1G2, CSRP2, CSTB, CTH, CTHRC1, CTPS1, CTSA, CTSL, CTSV, CWH43, CXCL1, CXCL2, CXCL3, CXCL5, CXCL6, CYB5B, CYCS, CYP27B1, CYP51A1, CYRIB, CYTH3, CYTH4, CYTIP, DACT2, DAPK1,
DAPK3, DBNL, DCBLD1, DCBLD2, DCTPP1, DDX39A, DDX3X, DENND2C, DESI2, DFFA, DGAT1, DIAPH3, DKKL1, DLGAP5, DNAAF11, DNAJB1, DNAJB11, DNAJB6, DNAJC15, DNASE1L1, DOCK10, DOCK4, DOHH, DSC2, DSE,
DSEL, DSG3, DTL, DUSP18, DUSP2, DYNLL1, DYRK3, E2F8, EAF1, ECT2, EEF1E1, EFR3B, EHBP1L1, EHD1, EIF2AK2, EIF4E, EIF4G2, EIF5A, EIF5AL1, EIF6, ELF3, ELF4, ELL2, ELN, ELOVL5,
EMP1, ENAH, ENO1, ENY2, EPDR1, EPHA2, EPSTI1, ERCC6L, ERCC8, EREG, ERO1A, ESCO2, ESM1, ESPL1, ETF1, ETHE1, ETS1, EXO1, EXTL3, EZH2, FABP3, FABP4, FADS1, FADS2, FADS3,
FAM131C, FAM162A, FAM20B, FAM32A, FAM89A, FANCD2, FARSA, FAT1, FBL, FBLIM1, FBXO45, FCER1A, FCGR2A, FCGR3A, FCGR3B, FCN1, FCN2, FDFT1, FDPS, FERMT1, FHL2, FHL3, FKBP10, FKBP11, FLT4,
FMNL2, FNDC1, FOS, FOSL1, FOXF1, FOXM1, FPGS, FSCN1, FUBP1, FXYD5, G3BP1, GABPA, GABRB3, GAL, GAPDH, GAREM1, GARS1, GBE1, GCH1, GEM, GFRA2, GGCT, GINS2, GINS4, GJA1,
GJB2, GJB6, GLO1, GNA12, GNA15, GNAI3, GNG12, GNG2, GNG5, GNG5B, GOLT1B, GOT2, GPC1, GPR15LG, GPR65, GPR68, GPRC5A, GPSM2, GPT2, GPX1, GPX7, GRB2, GRHL3, GRK6, GRN,
GRP, GSPT1, GSTO1, GSTP1, GTF3A, GUSB, GYS1, H2AC4, H2AC8, H2AZ1, HAS3, HBEGF, HCK, HDAC1, HDHD3, HELLS, HIF1A, HIKESHI, HIVEP3, HJURP, HK2, HMGCS1, HMOX2, HPRT1, HS3ST1,
HSD17B2, HSPA4L, HSPA5, HSPA8, HSPBP1, HSPD1, HSPE1, HSPH1, HTR2A, HYAL1, HYCC1, IDH3A, IER3, IFNAR1, IGFBP2, IGFBP4, IGSF3, IL18, IL1A, IL1B, IL1RN, IL23A, IL33, IL6, IMPDH1,
INHBA, INPP1, IQGAP3, IRAK1, IREB2, IRF4, ISG20, ISG20L2, ISYNA1, ITGA1, ITGB1, ITGB6, IVL, JMJD6, JPT1, JUNB, KCNT1, KDELR3, KIF11, KIF15, KIF20A, KIF22, KIF2C, KIFC1, KLC1,
KLF5, KLHL11, KLHL40, KLK10, KNL1, KNTC1, KPNA2, KPNB1, KRT14, KRT17, KRT5, KRT6A, KRT6B, KRT6C, LAD1, LAGE3, LDHA, LDLR, LEO1, LETM1, LGALS1, LGMN, LIG3, LIMA1, LIMS1,
LLGL1, LMNA, LMNB1, LMNB2, LMTK3, LNX2, LOXL2, LPAR3, LPCAT1, LRP12, LRP8, LRRC3B, LRRC45, LRRC59, LRRC8A, LRRC8C, LSM12, LUM, LXN, LYN, LYPLA1, LYZL1, LYZL2, MANF, MAP3K7CL,
MAP4K4, MAP7D1, MAPK14, MAPK6, MAPKAPK3, MAPRE1, MARCKS, MARCKSL1, MASP1, MCM10, MCM2, MCM4, MCM5, MCMBP, MCUB, MDFI, ME3, MED28, MELK, MEST, MEX3D, MIB1, MICALL1, MID1, MIEN1,
MIS18A, MIS18BP1, MIX23, MKI67, MKRN1, MKRN4P, MME, MMP1, MMP12, MMP13, MMP19, MMP28, MMP3, MMP9, MND1, MOB1A, MOB3A, MOB3C, MOCOS, MOV10, MPZL2, MRC2, MRPL55, MRPS12, MRPS17,
MSN, MST1R, MT-ND6, MTCL1, MTFR2, MTHFD1L, MTREX, MTRF1, MVD, MVK, MVP, MYBL2, MYH9, MYL6B, MYO1B, MYO5A, NAA50, NACC2, NCALD, NCAPD2, NCAPG, NCAPH, NDC80, NDRG1, NECTIN1,
NEIL3, NGF, NHERF1, NIP7, NKAIN1, NME1-NME2, NME2, NME2P1, NOCT, NOL6, NOLC1, NOP10, NOP56, NPM1, NPM3, NQO2, NR4A1, NR4A3, NREP, NSD2, NSDHL, NT5DC2, NTMT1, NUCB2, NUDT21,
NUDT5, NUF2, NUP50, NUP93, NUSAP1, NUTF2, NXT1, ODC1, OPTN, ORAI2, ORC1, OSTN, OTUB1, OVOL2, P2RX5, P2RY2, P3H4, P4HB, PA2G4, PACS1, PAQR8, PARP14, PARVA, PBK, PBX3,
PCGF3, PCLAF, PCSK5, PDE4B, PDIA4, PDLIM5, PDPN, PFKP, PFN1, PGAM1, PGAM4, PGF, PGK1, PGM3, PGP, PHLDA1, PHLDA2, PILRB, PIMREG, PINX1, PITX1, PKM, PKMYT1, PKP1, PLA2G4A,
PLAU, PLAUR, PLD1, PLEK, PLEKHA4, PLEKHO2, PLIN3, PLK1, PLK2, PLOD2, PLPP2, PLSCR3, PLVAP, PMVK, PNO1, POGLUT2, POLR1D, POLR3G, POLRMT, POP1, PPA1, PPARD, PPIC, PPIF, PPIL1,
PPIL3, PPM1G, PPP1R18, PPP2R1B, PPP2R2B, PRC1, PRDM15, PRKAR1A, PRKCD, PRMT3, PRRC1, PRSS12, PRSS23, PRSS35, PRUNE1, PRXL2A, PSAT1, PSMG2, PSRC1, PSTPIP2, PTAFR, PTGFRN, PTGS2, PTHLH, PTP4A3,
PTPRR, PTTG1, PTTG2, PTTG3P, PVR, PXDN, PYCR1, PYGL, PYM1, RAB10, RAB20, RAB31, RACGAP1, RAD51, RAN, RAP1B, RAP1BL, RAP1GDS1, RAP2B, RARRES1, RBL1, RBM14, RBM14-RBM4, RETN, REXO2,
RGS4, RHCG, RHOC, RHOQ, RITA1, RNASET2, RND1, RNF122, RNF126, RNF19B, RNF38, RNH1, ROR2, RPL22L1, RPP21, RPS6KA1, RPS6KA4, RRAS2, RRM2, RTCB, RTN2, RTN4RL2, RUBCNL, RUVBL1, S100A11,
S100A14, S100A16, S100A2, S100A5, S100A8, S100A9, SACK1A, SACK1B, SAP30, SAPCD2, SAR1A, SAR1B, SAT1, SCD, SCLY, SCN1B, SDC4, SDF2L1, SEC23A, SEC61G, SELE, SELL, SEPHS1, SEPTIN10, SERF1A,
SERF1B, SERP1, SERPINB1, SERPINB3, SERPINB4, SERPINE1, SERTM1, SFN, SFRP2, SGK1, SGO1, SH2D2A, SHCBP1, SHISA5, SHLD1, SHMT2, SIPA1L2, SIRAL1, SIX2, SKA1, SKA3, SLA, SLC16A1, SLC17A7, SLC17A9,
SLC19A1, SLC1A4, SLC26A6, SLC2A1, SLC35D2, SLC35E3, SLC35F6, SLC35G2, SLC41A1, SLC43A3, SLC4A7, SLC5A1, SLC66A2, SLC6A6, SLC6A8, SLC7A5, SLC9A1, SLCO4A1, SLPI, SMAGP, SMIM8, SMN1, SMN2, SMTNL2, SMYD2,
SNAI1, SNAI2, SNAP29, SNX10, SOD2, SPC24, SPC25, SPDL1, SPRYD7, SPTLC2, SPX, SQLE, SQOR, SRA1, SRGAP1, SRI, SRPX, SRSF3, SSRP1, STAC, STAM, STAMBPL1, STAP2, STEAP1, STEAP1B,
STEAP2, STEAP4, STIL, STK10, STK39, STMN4, STRA6, SURF6, SYTL2, TACC3, TAF13, TAGLN2, TAX1BP3, TBC1D2, TBC1D30, TBC1D7, TBXAS1, TCAF2, TCAF2C, TCP1, TENM2, TFPI, TFPI2, TFRC, TGM2,
TGM3, THBS2, THBS4, TIMM22, TK1, TLR2, TM4SF5, TMC7, TMED7, TMED7-TICAM2, TMEM100, TMEM119, TMEM126A, TMEM158, TMEM171, TMEM176A, TMEM190, TMEM40, TMEM45B, TMEM79, TMOD3, TMPRSS4, TMSB10, TMSB4X, TMX3,
TNC, TNF, TNFAIP3, TNFRSF10A, TNFRSF10B, TNFRSF10C, TNFRSF10D, TNFRSF12A, TOP2A, TP63, TPD52, TPGS2, TPI1, TPM3, TPM4, TPMT, TPX2, TRAF3, TRAF5, TRAPPC2, TRIM6, TROAP, TRPV3, TSC22D1, TSC22D2,
TSPAN11, TSPAN17, TSPAN9, TSSK3, TTI2, TTK, TTR, TTYH2, TUBA1B, TUBA1C, TUBB, TUBB2A, TUBB3, TUBB6, TUBG1, TUSC3, TWF2, TXN, TXNDC17, UBAP1, UBE2C, UBE2D3, UBE2G2, UBE2N, UBE2NL,
UBE2Q2, UBE2S, UBE2V2, UBFD1, UGDH, UGP2, UHRF1, UPP1, URB2, USP35, UTP4, UVSSA, VASP, VEGFA, VEGFC, VLDLR, VPREB3, VSNL1, WDR1, WDR12, WDR77, WNT10A, WNT5B, WWTR1, YKT6,
YWHAQ, YWHAZ, ZC3H12A, ZCCHC8, ZNF185, ZNF207, ZNF296, ZNF598, ZNF706, ZNRD2, ZYG11B

Set: PMC9388621-41598 2022 17111 MOESM1 ESM.xlsx-UP M2-symbol
Study: PMC9388621
